Organism: Homo sapiens
Source: miEAA, GO Annotations indirect mature

microRNAs (1):
- hsa-miR-1301-3p

microRNA set: positive regulation of cell fate determination (GO:1905935)
